Transcription factor: NR2C1 (nuclear receptor subfamily 2 group C member 1)
Species: Homo sapiens
Database: ChEA3 tissue library, prostate
Content: genes co-expressed with the factor in samples of this tissue

Co-expressed genes (299):
VEZT, PIBF1, FGD6, CNOT2, MAP4K5, SLC15A4, EID3, RBM26, EPS8, SLK, RARS2, FUNDC1, VEZF1, KBTBD2, CHMP1B, TM4SF1, SERTAD2, RBM11, THOC1, ARHGAP21, SERPINB1, FGFR1OP2, UGCG, IFIT5, PIK3CA,
AKAP12, MAP3K7, PPP4R4, CD55, PHLDB2, MBIP, ELK3, THAP2, MYL12A, FAM3C, KLHDC2, RASAL2, PPP4R1, ZFC3H1, TBC1D15, NAA25, DIS3, TPR, PPTC7, WAPL, TNFRSF21, MYO1B, ZNF281, NOC3L, HIF1A,
HNRNPDL, NFYB, RP11-530N7.2, UTP25, ITGA2, VWDE, SWAP70, TPP2, VCPKMT, ARHGAP42, NOP56P3, SGCE, CLDND1, CPNE8, SARNP, FOXN2, STK17A, CWC25, KCMF1, U2SURP, HTATIP2, PARD3, CLIP4, RNMT, PTPN12,
EDN1, DYNLT3, ZMYM5, SPAG9, PYROXD1, CEP83, TEAD1, ARSJ, ZC3H12C, PTBP3, PLEKHF2, TRMT11, PPP4R3A, ERCC5, OFD1, RP11-385D13.1, LMO7, ARL14, ANXA1, OR2H2, PMAIP1, MED13, OSBPL3, CD63, TSPAN3,
MTRR, UGDH, PAPOLG, RP13-104F24.1, CD59, CLCF1, IFNE, TBC1D23, VRK2, ATL1, OTUD4, KLF5, SUPT20H, MYOF, PLSCR1, XRN2, IFNGR2, LTA4H, SMCO2, ZC3H11A, VPS29, BRAP, PRPF39, ABI1, PAWR,
IL13RA2, RP11-15J10.1, LIG4, CH17-258A22.4, SACK1B, SOS2, CAB39, PATL1, RPL7P25, ITCH, SRI, FRMD6, MET, TES, SLC38A2, GPAT3, SAV1, RASA2, SP140L, SESTD1, CAMSAP2, PAXBP1, MAPK6P3, PUM3, CTD-2262B20.1,
C12orf56, DDX47, PLCXD2, TRMT6, CLDN1, ZNF711, PTPN2, C3orf52, HRH1, RPS2P44, RAB1A, ECHDC1, NOAZFP, TMLHE, TDRD7, RPS6KB1, ERO1A, CEP290, ZNF22, CDK17, CNN3, POU1F1, TCERG1, MMP10, MAP4K3,
OSER1, ARGLU1, ABCC3, FAS, EXOC1, FRS2, MSN, NEDD1, CAPN2, PTPRE, SGPP2, USP12, TMCC3, TMSB10, TBP, MED14, PPP4R3B, S100A10, SNX9, ETS1, SPRY2, PLAUR, SLC41A2, MIA2, CHMP2B,
MOB1A, NCOA3, RASGEF1A, SPIRE1, LIMA1, RAP1B, BMS1P11, ADAM9, TIAM1, MALL, C1GALT1, BRWD3, ATP5MFP6, VAPA, ARHGAP5, ZSWIM6, B3GNT5, DAZAP2, LIPM, LGALS3, AGFG1, ENY2, DOCK9, CD44, ARPC3,
PDE8A, CEP135, MIB1, NCOA7, ZNF558, FTL, BMAL2, LURAP1L, SERPINB8, TAF4B, BMS1P8, LPXN, GPATCH8, CHUK, IL18, ANKLE2, CCDC68, BTG3, MLLT10, SRSF5, DST, TLK2, TGS1, ALKBH8, MYL12B,
RP11-689E3.2, PLS3, GCLM, SLC36A4, RIOK3, MMD, SERPINE3, ITGB8, FBXO34, RNGTT, PDP1, NFKBIA, ATAD1, SART3, PROS1, CD274, BACH1, OSMR, PCDHA2, RBM27, WWC2, RESF1, SERPINB2, IFNA20P, NUMB,
PLIN2, SNAI2, DLG1, SCYL2, SMAD3, GCLC, SGMS2, LMBR1, SEPTIN7P1, CEP95, PHF20L1, CCDC82, SRGAP1, MSANTD2, ABCC2, SP1, VPS4B, RAB6A, HBEGF, EZR, ARL4A, IRAK2, RIPK2, PPHLN1
